Gene list: MSTO-211H
Species: Homo sapiens
Database: Harmonizome dataset COSMIC Cell Line Gene Mutation Profiles
Description: Human mesothelioma cell line; established from the pleural effusion of a 62-year-old Caucasian man with mesothelioma (malignant biphasic) who did not have any prior therapy. (BRENDA Tissue and Enzyme Source Ontology, BTO_0002425)
Set type: cell line
Association: gene-cell line associations by mutation of gene in cell line
Measurement: gene mutation by data aggregation

Genes (326):
ABCA4 ABCC10 ABCE1 ACKR5 ACVR1B ADAMTS1 ADAMTSL1 ADCY7 AGO2 AGTPBP1 AHCYL1 AHNAK AIFM3 AJAP1 AKAP1 AKAP13 AKNA ALG1 ALOXE3 AMER2 AMIGO1 ANK1 ANKRD13C ANKRD24 ANKRD30A
ANKRD36C APBB3 APOB ARFGEF1 ARHGEF1 ARHGEF2 ASAH1 ATAD5 ATP2B1 ATP6V1A ATR BAX BBS9 BCAS4 BCL2L13 BMPR2 BRD9 BTBD8 C1QTNF12 C1QTNF9 C1QTNF9B CACNA1B CACNG3 CADM2 CARMIL1
CBLC CC2D2A CCDC93 CCL17 CEACAM7 CEP89 CFC1 CFHR5 CHD7 CIITA CILP2 CLDN17 CNOT1 CNTNAP4 COBL COBLL1 COG1 COIL COL2A1 COL5A3 CORIN CPA2 CPO CRACR2B CRIM1
CRYGC CSMD3 CSPP1 CTDP1 CTNS CUL7 CYP2E1 CYP4A11 DBF4 DDX49 DMBT1 DNAH3 DNAH9 DNAJA4 DNMT3L DOCK7 DRC3 ELN ENAM EPHX1 ERCC6L ERP44 F2 FAM167A FASTKD5
FBRS FBXW5 FBXW7 FGFR2 FIGNL1 FOXP2 FRMPD1 FTH1P19 GALNT16 GALNT4 GCA GCOM1 GGT1 GIPR GLIPR1L2 GMNC GYG2 HACE1 HDAC9 HECTD1 HELB HEXA HIC1 HIVEP3 HM13
HYDIN ICE2 IFIT1 IFRD2 IQGAP2 IQSEC1 ITGA6 ITGB4 ITPR1 ITPRID2 KCNK10 KCNS1 KDM4B KDR KIAA0586 KIAA1671 KIF9 KMT2D KRT33A KRT33B KRTAP5-4 LARS1 LATS2 LIMA1 LLGL2
LONP2 LOXL3 LRIG3 LRP4 LRRN4CL MAB21L3 MAGI3 MALT1 MARCO MCM2 MED23 MED26 MEIS2 MFHAS1 MFSD6 MICAL3 MICALL1 MPDZ MPPE1 MPRIP MRM3 MRPS26 MUC12 MUC4 MUC5AC
MUC5B MXRA5 MYBBP1A MYO1F MYO1G MYO7B NACC1 NAPSB NBAS NBPF14 NEDD4 NEK4 NIBAN1 NINL NOP58 NPAS1 NR2F1 NRP2 NT5DC3 NUAK2 NUP88 ODC1 ODF2 OR1A2 OR2T33
OR4D5 OR51B6 OR51E1 OR52N2 OSTC OTOG PARP12 PARP4 PASD1 PATJ PCDHA6 PCDHAC2 PCDHB10 PCDHB15 PCDHB4 PCDHGA11 PCLO PDE4B PDZD2 PEPD PIAS1 PKHD1 PKNOX1 PLCB3 PLCD4
POLE POLQ POTED PPFIBP1 PRSS27 PSAPL1 PSPH PTK7 PTS PXYLP1 RANBP3 RCSD1 RELL2 RGP1 RIC1 RIMBP2 RIPOR3 RNF17 ROBO3 ROS1 RPS19 RTEL1 RUFY4 SACK1H SAE1
SBF1 SDHAF2 SEC14L3 SEL1L2 SERPINA2 SESTD1 SETBP1 SH3GLB2 SIGLEC11 SIGLEC9 SKI SLC13A3 SLC22A12 SLC5A10 SLC7A6OS SLCO5A1 SMPD1 SNIP1 SPTBN2 SPTBN4 SPTBN5 SSTR4 SSX2IP SSX4 ST18
ST6GALNAC1 STYX SYT7 TADA3 TAS2R19 TBX10 TFIP11 TLE4 TMEM119 TMEM88 TMOD4 TOMM40 TOP3B TPX2 TRANK1 TRIM71 TRIP11 TRMT1 TRPC7 TRRAP TSEN34 TTBK1 TTN TUT7 TXNDC11
UGT1A10 UMOD UNC5D VSTM5 VWCE WDR27 XPNPEP3 YTHDF2 ZBTB7A ZC3H18 ZC3H4 ZCCHC4 ZIM3 ZNF132 ZNF197 ZNF408 ZNF44 ZNF585B ZNF611 ZNF641 ZNF655 ZNF683 ZNF835 ZPLD1 ZRSR2
ZSCAN20
